BL8103 (SHC1)
Homo sapiens, Harmonizome dataset NURSA Protein Complexes

Set type: protein complex
Association: protein-protein complex associations by identification of protein in complex recovered using IP-MS
Measurement: protein complex by immuno-precipitation followed by mass spectrometry

Genes (111):
HSPA1L, EEF1A1, PATL1, HSPA5, HSPB1, UBR5, EEF1A2, TUBB6, VIM, TRIP13, DDX17, MTCL2, CCT5, XRCC6, CAPZA1, TUBA3E, FASN, EIF4A3, TARDBP, MED17, RPLP0, MED4, KDM3B, HSPA2, RFC2,
TOP2A, ACTG1, LMNA, MED24, EIF4G3, TLE3, SPACA7, CTNNA1, MED12, PLOD3, YBX1, FKBP15, RUVBL1, MTCL1, GAPDH, ACTG2, PLIN3, ADNP, SH3GLB2, PCF11, FHL3, HNRNPU, FBXO7, TPD52, PUM1,
DDX3X, EIF4G1, CCT8, RPL7, NLRP6, LDHB, SHC2, HSP90AA1, TUBB2A, CNOT2, DDX3Y, FABP1, LDHA, CCT6A, PTBP1, DHX15, PCBP1, RPL11, SH3GLB1, MGA, MED30, DSG1, PSMF1, LARS1, SHANK3,
HSPA6, PLOD1, TUBB4B, CT45A6, SYCP2L, H2AC7, HSPA8, NUMA1, HRNR, SHC1, PLEKHM1, PCBP3, RPA2, HSP90AB1, MAP4, HSPA1B, MARK2, TUBA1C, UBQLN1, CAPZB, DCD, CLASP1, TUBB, MTCL3, DSP,
HNRNPK, CUL1, TUBB3, ENO1, SKP1, DDX5, CLASP2, TP53TG5, DDX11, SMARCE1, MED23
